Phenotype: abnormal nodal signaling pathway
Species: Xenopus laevis
Database: Xenbase phenotype annotations
Description: Abnormal nodal signaling pathway.
Identifier: XPO:0131721

Genes whose perturbation gives this phenotype (4):
- ctnnb1.L (catenin beta 1 L homeolog): mRNA injection PMID:28190730
- ctnnb1.S (catenin beta 1 S homeolog): mRNA injection PMID:28190730
- pitx3.S (paired like homeodomain 3 S homeolog): morpholino injection PMID:28598520
- pitx3.L (paired like homeodomain 3 L homeolog): morpholino injection PMID:28598520
